Organism: Homo sapiens
Source: ChEA3 tissue library, other lower GI
Content: genes co-expressed with the factor in samples of this tissue

Co-expressed genes (300):
PFN1P12, RP11-109M19.4, BCRP8, MTCYBP17, TRMT112P3, OR14J1, AC006987.5, SLC20A1P3, VN1R4, CDY1, VN1R6P, SMPD4P2, KRTAP10-5, OR5M10, OR4K13, OR5AS1, OR6Y1, PDCL2P1, CST8, CTC-512J14.1, RP11-583F24.3, OR8U1, OR8U8, OR1S1, LSM6P2,
RP11-223J6.1, OR4C7P, OR5AU1, OR4C11, OR2T33, RXFP3, CICP18, NPM1P40, RP11-457K10.2, OR8D4, AC012671.2, TRIM51HP, GPR101, RP11-1396O13.14, RP11-1006G14.3, SINHCAFP3, OR1G1, CLK2P1, RP11-402P6.12, AC007387.2, OR2T29, RP11-325O24.5, RP11-745H7.1, TAAR9, OR10J5,
TNP2, RP11-959F10.5, RP11-1012A1.10, TRIM51FP, AC138028.1, RP11-614F17.1, KRTAP6-2, OR4D5, AC009474.2, ZSWIM5P1, AC026185.1, AC079767.3, BPY2, BPY2B, BPY2C, CH17-223I5.1, GS1-542M4.3, LCE3B, OR4S2, OR5D18, OR5H4P, RP11-196G18.1, RP11-294C11.7, RP1-203C2.4, MTHFD2P4,
RP5-884C9.3, OR5D17P, SLC35G4, Z84721.4, OR7G3, AC097463.1, NEK2P2, OR8F1P, RP11-108B14.1, RP11-419C19.3, CLUHP10, FTLP4, RP11-448N11.2, AP001052.1, PRAMEF32P, RP1-263J7.2, RP5-878I13.2, AC092568.1, OR4D11, RP11-332E4.1, OR9Q2, WBP1LP7, GPR50, ACTL7A, RNPS1P1,
FOXE1, GCNT1P4, CTB-88F18.3, VAX2, PSG5, STH, GS1-184P14.2, SNRPCP13, DYNLL1P6, TCP11X3P, ISCA1P4, AC090960.1, OR6C2, LRRC3C, CH507-42P11.2, OR2T5, MAGEB16, RP11-359H3.4, RPL38P4, CCNQP3, RPS26P15, RPS3AP1, LOXL2, ACTRT1, OR8D1,
FGF23, GMCL2, MAPKAPK5P1, MTND5P33, OR2AG2, RP11-74K11.1, MTCO3P18, CTB-180A7.8, KRTAP10-11, STK32B, PCDH10, OR9G1, IFNA4, MTCO3P42, ELSPBP1, FGF6, HCN2, PEAR1, RP11-155G15.3, SLC29A4P1, SLC17A6, SERINC4, RP11-328J14.2, CYP2F2P, PLBD2,
SYPL2, PRPS1L1, TSSK5P, C14orf132, ADRA1D, DEFB106A, AC004057.1, LTBP2, HLA-U, ST6GALNAC4P1, DPY19L2P5, LORICRIN, S1PR3, MGARP, EDA2R, EPAS1, CTD-2272G21.2, ZMAT3, KIF26B, AFAP1, RP11-638L3.2, SPATA31A5, PPP1R14BP5, FBXL7, FHL2,
OR2J3, PCDHGA11, PPM1AP1, KRT83, AHRR, TSHZ1, RPL23AP47, RPS3AP23, BDKRB2, RP11-730A19.9, OR52A1, RP11-336N8.3, RP11-64K10.1, RP11-589M4.4, GJA3, RP11-676F20.2, OR51F2, PCDHGA12, THBS2, MAGEB4, DKK3, RP1-72A23.3, IRX2-DT, AC026954.6, TPP1,
SPOCK1, RIOK3P1, OLFML2A, MTND4P14, MPPE1P1, C11orf87, AC013269.5, ASAP1, TRAM2, PRKCA, PSG1, RP11-195F19.29, GLIS1, RP11-11A9.1, DEFB119, HSD17B1P1, IRX2, OR4F17, KLF17P2, RP11-460N20.3, RP11-1085N6.1, RP5-965K10.3, ANP32BP2, OR2S1P, OR8B2,
FADS2, ITGA11, AC083822.2, OR52M1, RP13-685P2.8, OR6Q1, RP11-368P15.1, PCDHGB7, ANTXR1, TRIM64EP, TOP1P1, HTR6, AJ239318.1, HS3ST3A1, SLC35E1P1, RP11-852E15.1, TRBJ2-7, OXTR, PCDHA14, RP13-157F18.2, RP11-361A23.3, CTD-2228K2.1, KDELR3, FBLN5, CTIF,
GAL3ST2, RP11-434C1.6, GORASP2, RP11-93O14.1, RP11-563H6.1, F2R, RP11-39H3.1, OR5J2, ECE1, MAMLD1, RP11-557F20.2, GNA12, WNT5A, RNF182, AC012065.5, INA, RP11-5P18.10, RP11-417J1.3, AC079809.2, DIRC1, MXRA7, RP11-334E6.4, PXDN, CACNA1H, OR1F1,
TIMP2, RP11-529A4.7, BAG2, SPATA19, SLC6A9, ZBTB4, RPSAP10, CRTAP, ULBP3, NDUFA3P1, VAT1L, NID2, FOXL2NB, CYFIP2, CRTC3, KLHL29, LOX, RP11-111F5.2, CALU, CUX1, HOXD10, RP11-1281K21.3, EHD3, OR1F2P, ULBP2

Transcription factor: HOXD12 (homeobox D12)
